Organism: Homo sapiens
Source: miEAA, GO Annotations indirect mature

microRNAs (89):
hsa-miR-3689d hsa-miR-4725-5p hsa-miR-7854-3p hsa-miR-30c-1-3p hsa-miR-548s hsa-miR-383-3p hsa-miR-873-5p hsa-miR-6814-5p hsa-miR-4786-5p hsa-miR-4793-3p hsa-miR-149-3p hsa-miR-6513-5p hsa-miR-6799-5p hsa-miR-6880-5p hsa-miR-6785-5p hsa-miR-155-5p hsa-miR-6858-3p hsa-miR-4470 hsa-miR-759 hsa-miR-216a-5p hsa-miR-6827-5p hsa-miR-1225-3p hsa-miR-24-3p hsa-miR-1247-3p hsa-miR-3689c
hsa-miR-10a-5p hsa-miR-489-3p hsa-miR-564 hsa-miR-30b-3p hsa-miR-769-5p hsa-miR-6851-5p hsa-miR-505-5p hsa-miR-5186 hsa-miR-3122 hsa-miR-7106-5p hsa-miR-4284 hsa-miR-450a-1-3p hsa-miR-887-5p hsa-miR-7847-3p hsa-miR-766-3p hsa-miR-4797-5p hsa-miR-6720-5p hsa-miR-6787-3p hsa-miR-4662a-5p hsa-miR-3689a-3p hsa-miR-6883-5p hsa-miR-3913-5p hsa-miR-6745 hsa-miR-5586-3p hsa-miR-216b-5p
hsa-miR-3675-3p hsa-miR-1273h-5p hsa-miR-508-5p hsa-miR-219b-3p hsa-miR-6864-3p hsa-miR-4728-5p hsa-miR-1323 hsa-miR-575 hsa-miR-3689b-3p hsa-miR-5708 hsa-miR-4293 hsa-miR-942-3p hsa-miR-646 hsa-miR-323b-3p hsa-miR-6780a-5p hsa-miR-3913-3p hsa-miR-363-5p hsa-miR-10b-5p hsa-miR-4684-5p hsa-miR-6807-5p hsa-miR-3065-3p hsa-miR-1227-3p hsa-miR-6778-3p hsa-miR-3672 hsa-miR-30c-2-3p
hsa-miR-6779-5p hsa-miR-7703 hsa-miR-431-3p hsa-miR-4676-5p hsa-miR-3926 hsa-miR-6512-3p hsa-miR-3190-5p hsa-miR-548o-3p hsa-miR-302f hsa-miR-6788-5p hsa-miR-4252 hsa-miR-1233-3p hsa-miR-3940-3p hsa-miR-6849-3p

microRNA set: glutaminyl-peptide cyclotransferase activity (GO:0016603)
